Disease: holoprosencephaly 1
Species: Homo sapiens
Database: Rat Genome Database disease ontology annotations
Description: A holoprosencephaly that has material basis in variation in the chromosome region 21q22.3.
Identifier: DOID:0110881
Synonyms: cyclopia; HPE1
Parent terms: is a autosomal dominant disease; is a holoprosencephaly
Evidence codes: IAGP association of genotype and phenotype

Genes annotated directly (1):
- FGF8 (fibroblast growth factor 8): IAGP from ClinVar; IAGP from ClinVar PMID:18596921
